Phenotype: resistance to chemicals: decreased (tert-butyl hydroperoxide)
Species: Saccharomyces cerevisiae S288C
Database: Saccharomyces Genome Database phenotype annotations
Parent terms: is a resistance to chemicals: decreased

Genes whose perturbation gives this phenotype (8):
- GPX2 (glutathione peroxidase GPX2): null, classical genetics, resistance further decreased by addition of 200 mM CaCl2 PMID:16251189
- GTO1 (omega-class glutathione transferase): null, classical genetics PMID:16936141
- GTT1 (bifunctional glutathione transferase/peroxidase): null, classical genetics PMID:16936141
- GTT2 (glutathione transferase GTT2): null, classical genetics PMID:16936141
- IMP21 (Imp21p): null, classical genetics PMID:8628275
- SPT7 (SAGA histone acetyltransferase complex subunit SPT7): null, classical genetics PMID:20635087
- TRA1 (histone acetyltransferase TRA1): dominant negative, classical genetics PMID:20635087
- TRX2 (thioredoxin TRX2): null, classical genetics PMID:11929546
